GO term: cell migration involved in sprouting angiogenesis
Species: Danio rerio
Database: Gene Ontology annotations
Description: The orderly movement of endothelial cells into the extracellular matrix in order to form new blood vessels involved in sprouting angiogenesis.
Identifier: GO:0002042
Parent terms: is a blood vessel endothelial cell migration; part of sprouting angiogenesis
Aspect: biological process
Evidence codes: IEA electronic annotation; IMP mutant phenotype; ISS sequence or structural similarity

Genes annotated directly (5):
- fn1a (fibronectin 1a): acts upstream of or within, IMP PMID:22937010
- efnb2a (ephrin B2a): involved in, ISS
- srfa (serum response factor a): involved in, IEA
- sirt1 (sirtuin 1): acts upstream of or within, IMP PMID:17938244
- arfgef2 (ARF guanine nucleotide exchange factor 2): acts upstream of or within positive effect, IMP PMID:31199673
